Phenotype: Melanin pigment aggregation in hair shafts
Species: Homo sapiens
Database: Human Phenotype Ontology gene annotations
Identifier: HP:0002220
Parent terms: is a Abnormality of hair pigmentation
Child terms with annotated genes: Large clumps of pigment irregularly distributed along hair shaft (3)

Genes with this phenotype in their diseases (2):
- MYO5A (myosin VA): Griscelli syndrome type 1 (OMIM:214450, 3/3)
- RAB27A (RAB27A, member RAS oncogene family): Griscelli syndrome type 2 (OMIM:607624, 16/16)

Further genes annotated to more specific terms (2):
LYST, MLPH
